Disease: hypomyelinating leukodystrophy 7
Species: Danio rerio
Database: Alliance of Genome Resources disease annotations
Description: A hypomyelinating leukodystrophy characterized by autosomal recessive inheritance of hildhood onset of progressive motor decline manifest as spasticity, ataxia, tremor, and cerebellar signs, as well as mild cognitive regression that has material basis in homozygous or compound heterozygous mutation in the POLR3A gene on chromosome 10q22.
Identifier: DOID:0060794
Synonyms: 4H leukodystrophy 1; 4H syndrome; ADDH; ataxia, delayed dentition, and hypomyelination; ataxia-delayed dentition-hypomyelination syndrome; odontoleukodystrophy; dentoleukoencephalopathy
Parent terms: is a autosomal recessive disease; is a hypomyelinating leukodystrophy; is a anodontia; is a hypogonadism; is a Ataxia
Evidence codes: IEA electronic annotation

Associated genes (1):
- polr3a (polymerase (RNA) III (DNA directed) polypeptide A): implicated via orthology, IEA based on POLR3A (Hsa), Polr3a (Mmu), RPO31 (Sce)
